Organism: Dictyostelium discoideum
Source: Gene Ontology annotations
Aspect: molecular function
Evidence codes: IBA biological aspect of ancestor; IEA electronic annotation; ISS sequence or structural similarity

Genes annotated directly (1):
- cda: enables, IEA; ISS; IBA

GO term: cytidine deaminase activity
Catalysis of the reaction: cytidine + H+ + H2O = uridine + NH4 and deoxycytidine + H+ + H2O = deoxyuridine + NH4+.
Identifier: GO:0004126
Synonyms: (deoxy)cytidine deaminase activity
Parent terms: is a hydrolase activity, acting on carbon-nitrogen (but not peptide) bonds, in cyclic amidines; is a deaminase activity
